Metabolism of Angiotensinogen to Angiotensins
Homo sapiens, Harmonizome dataset Reactome Pathways 2014

Link: http://www.reactome.org/PathwayBrowser/#/R-HSA-2022377
Set type: pathway

Genes (16):
- ACE (angiotensin I converting enzyme)
- ACE2 (angiotensin converting enzyme 2)
- AGT (angiotensinogen)
- ANPEP (alanyl aminopeptidase, membrane)
- ATP6AP2 (ATPase H+ transporting accessory protein 2)
- CMA1 (chymase 1)
- CPA3 (carboxypeptidase A3)
- CPB1 (carboxypeptidase B1)
- CPB2 (carboxypeptidase B2)
- CTSD (cathepsin D)
- CTSG (cathepsin G)
- CTSZ (cathepsin Z)
- ENPEP (glutamyl aminopeptidase)
- GZMH (granzyme H)
- MME (membrane metalloendopeptidase)
- REN (renin)
